GO term: malate dehydrogenase (decarboxylating) (NAD+) activity
Species: Candida parapsilosis CDC317
Database: Gene Ontology annotations
Description: Catalysis of the reaction: (S)-malate + NAD+ = pyruvate + CO2 + NADH.
Identifier: GO:0004471
Synonyms: malate dehydrogenase (oxaloacetate-decarboxylating) activity
Parent terms: is a malic enzyme activity; is a oxidoreductase activity, acting on the CH-OH group of donors, NAD or NADP as acceptor
Aspect: molecular function
Evidence codes: IEA electronic annotation

Genes annotated directly (1):
- MAE1 (malate dehydrogenase (oxaloacetate-decarboxylating)): enables, IEA
